Transcription factor: EHF (ETS homologous factor) (part 3 of 5)
Species: Homo sapiens
Database: UniBind robust binding sites
Method: ChIP-seq peaks with a well-placed motif match, within 1000 bases of a transcription start site; from most of the collection's experiments

Genes with a site, most supported first, continued:
BCDIN3D-AS1, BCDIN3D, SMARCD1, CERS5, AC008147.1, LARP4, DIP2B, TMT1A, ENSG00000289695, SLC11A2, LETMD1, CSRNP2, TFCP2, POU6F1, SMAGP, GALNT6, NR4A1, KRT80, KRT75, KRT5, SPRYD3, AAAS, SP1, PRR13, ENSG00000257379,
PCBP2, TARBP2, ATF7, ATF7-NPFF, ATP5MC2, AC076968.1, HOTAIR, HOXC9, ENSG00000273046, ITGA5, OR6C2, BLOC1S1, ENSG00000258311, GDF11, PYM1, DGKA, CDK2, PMEL, RAB5B, RPS26, AC034102.3, ERBB3, PA2G4, MYL6B, MYL6,
RNF41, COQ10A, TIMELESS, SPRYD4, GLS2, ENSG00000285528, BAZ2A, ATP5F1B, PTGES3, HSD17B6, SDR9C7, LOC390332, NEMP1, COXFA4L2, GLI1, LOC124902947, ARHGAP9, MARS1, DCTN2, PIP4K2C, OS9, AGAP2-AS1, TSPAN31, CYP27B1, METTL1,
EEF1AKMT3, ENSG00000257921, ENSG00000257953, LINC03235, LOC101927608, ATP23, LRIG3, LRIG3-DT, SLC16A7, USP15, MIR6125, MON2-AS1, MIRLET7I, LINC01465, MIRLET7IHG, AC048341.2, SRGAP1, XPOT, TBK1, AC135279.4, TBC1D30, GNS, ENSG00000288591, LEMD3, LOC124902953,
HMGA2, RPSAP52, CAND1, DYRK2, SAXO6, RAP1B, MDM2, AC025423.1, AC020656.2, YEATS4, FRS2, CCT2, MIR3913-1, MIR3913-2, CNOT2, PRANCR, FAABTP, AC011601.1, RAB21, ATXN7L3B, AC025257.1, GLIPR1L2, GLIPR1, ENSG00000257497, KRR1,
PHLDA1-AS1, PHLDA1, ENSG00000257839, LNCOG, OSBPL8, ENSG00000257526, ZDHHC17, CSRP2, E2F7, ENSG00000257894, PPP1R12A, PPP1R12A-AS1, METTL25, CCDC59, TMTC2, ENSG00000258815, KITLG, LOC105369885, LINC01619, CLLU1, ENSG00000266923, UBE2N, MRPL42, SOCS2, SOCS2-AS1,
PLXNC1, AC073655.3, TMCC3, NDUFA12, VEZT, FGD6, LTA4H, RN7SKP11, TMPO, TMPO-AS1, IKBIP, APAF1, GAS2L3, ARL1, AC063948.1, CHPT1, DRAM1, RPL9P24, WASHC3, NUP37, PARPBP, NT5DC3, ENSG00000257327, HSP90B1, TTC41P,
MIR3652, TXNRD1-AS1, TXNRD1, NOPCHAP1, ALDH1L2, WASHC4, TCP11L2, RIC8B, ENSG00000257545, CRY1, CORO1C, DAO, SVOP, ENSG00000279630, AC007637.1, ANAPC7, GPN3, FAM216A, VPS29, RAD9B, ENSG00000278993, PPTC7, ALDH2, TMEM116, ERP29,
AC073575.2, TRAFD1, RPL7AP60, OAS3, SLC8B1, PLBD2, SDSL, RBM19, TBX3, SPRING1, RNFT2, FBXW8, WSB2, VSIG10, TAOK3, CIT, BICDL1, GCN1, RPLP0, COX6A1, ENSG00000111780, COQ5, RNF10, LOC128071547, POP5,
CABP1, UNC119B, SPPL3, P2RX7, AC069209.1, AC069209.2, ANAPC5, KDM2B, ENSG00000286586, TMEM120B, AC084018.1, LINC01089, PSMD9, ENSG00000256950, AC069503.4, CFAP251, CLIP1, ENSG00000289831, HCAR2, CCDC62, HIP1R, MPHOSPH9, KMT5A, AC145423.3, LOC105370047,
LINC00939, LINC02826, ENSG00000256494, LINC02372, LOC105370061, AC079949.1, AC079949.2, AC079949.5, SLC15A4, ENSG00000256810, SFSWAP, ENSG00000279283, EP400P1, PXMP2, POLE, ENSG00000256632, ZNF268, GJB2, CRYL1, EEF1AKMT1, XPO4, RNU4-9P, SKA3, MRPL57, MIPEPP3,
LOC101928764, CPAP, NUP58, AL590787.1, CDK8, USP12, ENSG00000230641, RPL21, ENSG00000234772, ENSG00000275294, MTIF3, ENSG00000289827, PAN3, SLC46A3, SLC7A1, UBL3, LINC00365, LINC00426, ENSG00000225039, UBE2L5, AL353648.1, FRY, STARD13, AL627232.1, NBEA,
DCLK1, CCDC169, CCDC169-SOHLH2, SPART-AS1, SPART, ALG5, SUPT20H, UFM1, LINC00571, PROSER1, NHLRC3, RN7SKP2, SUGT1P3, ELF1, WBP4, NAA16, VWA8, VWA8-AS1, CCDC122, LACC1, ENSG00000226519, SMIM2-AS1, ENSG00000289852, TSC22D1, TSC22D1-AS1,
LOC105370185, NUFIP1, GPALPP1, GTF2F2, SLC25A30, ENSG00000251015, ZC3H13, CPB2-AS1, RB1, RB1-DT, LPAR6, SETDB2, KPNA3, AL136301.1, ENSG00000275559, ENSG00000176124, DLEU2, ENSG00000276089, DHRS12, ENSG00000231856, ATP7B, ALG11, NEK5, LOC101929657, NEK3,
MRPS31P5, VPS36, ENSG00000290856, SUGT1, SUGT1-DT, TDRD3, PCDH9, UCHL3, ENSG00000261553, MYCBP2, LOC127898562, OBI1, NDFIP2, NDFIP2-AS1, SPRY2, SLITRK5, MIR4500HG, ENSG00000271395, TGDS, DZIP1, DNAJC3, DNAJC3-DT, UGGT2, MBNL2, ENSG00000286334,
ENSG00000260992, UBAC2, UBAC2-AS1, ENSG00000285448, CLYBL, TMTC4, ENSG00000289594, FGF14-IT1, FGF14-AS2, TPP2, LINC00460, RAB20, NAXD, NAXD-AS1, ENSG00000290808, LINC01070, AL139384.2, PCID2, CUL4A, DCUN1D2, TFDP1, TMEM255B, CCNB1IP1, PIP4P1, ENSG00000259060,
ANG, EGILA, TRAV9-2, TRAV8-6, TRAJ61, DAD1, OXA1L, OXA1L-DT, RBM23, ENSG00000237054, HAUS4, MIR4707, AJUBA, C14orf93, PSMB5, CDH24, LOC105370705, ENSG00000288931, SLC7A8, PABPN1, PCK2, NRL, DCAF11, EMC9, IRF9,
ENSG00000289757, IPO4, AL136295.17, TM9SF1, ENSG00000288820, RABGGTA, AL096870.6, AL096870.8, DHRS1, NOP9, LTB4R, NFATC4, SDR39U1, ENSG00000258744, ENSG00000287481, RNU11-5P, SCFD1, AP4S1, STRN3, HEATR5A, HEATR5A-DT, DTD2, ENSG00000203546, ENSG00000239323, ENSG00000258474,
ARHGAP5, ENSG00000258655, RNU6-7, RNU6-8, AL161665.2, SNX6, CFL2, BRMS1L, AL162311.3, SLC25A21, SLC25A21-AS1, MIPOL1, FOXA1, TTC6, LOC112268136, PNN, PNN-AS1, FKBP3, FANCM, RPS29, RN7SL1, LRR1, ENSG00000258568, KLHDC2, RN7SL2,
AL627171.1, ENSG00000282885, RN7SKP193, MAP4K5, ATL1, SAV1, ENSG00000289866, PYGL, LINC00640, ENSG00000258537, FRMD6, GNG2, PSMC6, GNPNAT1, GNPNAT1-DT, FERMT2, AL352979.4, ENSG00000258503, AL365295.1, AL365295.2, AL163953.1, BMP4, LOC124903317, CNIH1, SOCS4,
WDHD1, LGALS3, DLGAP5, PELI2, AL138995.1, ARID4A, PSMA3-AS1, TIMM9, KIAA0586, DAAM1, PCNX4, PCNX4-DT, DHRS7, SIX1, TRMT5, SLC38A6, CDC50B, PRKCH-AS1, LINC03033, LINC01303, HIF1A, WDR89, LOC105370532, MTHFD1, AKAP5,
ZBTB25, ZBTB1, HSPA2-AS1, ENSG00000289290, PLEKHG3, CHURC1-FNTB, CHURC1, GPHN, ARG2, ENSG00000258623, AL133313.1, LOC107984709, ACTN1, EXD2, SLC10A1, ENSG00000258689, MAP3K9-DT, SIPA1L1, SIPA1L1-AS1, RBM25, ENSG00000258813, PSEN1, ENSG00000252839, ENSG00000258376, ENSG00000133961,
AC005280.1, AC005280.2, ENSG00000285006, RIOX1, ACOT2, ACOT4, ENSG00000288797, MIDEAS-AS1, COQ6, FAM161B, BBOF1, ENTPD5, DLST, EIF2B2, ACYP1, ZC2HC1C, FOS, FLVCR2, FLVCR2-AS1, TTLL5, ERG28, IFT43, GPATCH2L, AC016526.4, ANGEL1,
IRF2BPL, AC007686.3, LINC02288, POMT2, GSTZ1, TMED8, SAMD15, CEP128, SEL1L, AL357172.1, AL049775.2, AL049775.3, AL162171.1, FOXN3, RPS6KA5, DGLUCY, GPR68, AL135818.1, AL135818.2, CCDC88C, ENSG00000258446, CCDC88C-DT, TRIP11, ATXN3, CPSF2,
NDUFB1, DDX24, IFI27L1, SERPINA1, ENSG00000289541, AL121612.1, DICER1, DICER1-AS1, GLRX5, SNHG10, BDKRB2, ENSG00000258691, PAPOLA, ENSG00000260806, SETD3, CCNK, CYP46A1, SLC25A29, WARS1, WDR25, ENSG00000258620, PPP2R5C, ENSG00000259088, AL118558.3, ENSG00000289482,
ENSG00000289862, RCOR1, TNFAIP2, ENSG00000259717, ENSG00000289917, EIF5, ENSG00000291313, TRMT61A, ENSG00000260285, BAG5, COA8, ENSG00000256500, XRCC3, MIR4710, CRIP2, TEDC1, ENSG00000228757, IGHV3-64, TUBGCP5, AC127522.1, NSMCE3, ARHGAP11B-DT, ARHGAP11B, FAN1, ARHGAP11A,
ENSG00000262728, ARHGAP11A-SCG5, KATNBL1, SLC12A6, LPCAT4, GOLGA8B, ENSG00000280396, DPH6, DPH6-DT, ENSG00000261635, AC078909.1, LINC01852, ENSG00000259380, LOC105370777, LINC02915, EIF2AK4, SRP14, SRP14-DT, BMF, BUB1B, ENSG00000137843, BAHD1, CHST14, CCDC32, DNAJC17,
ZFYVE19, RHOV, ENSG00000274798, DLL4, CHAC1, LOC105376713, OIP5-AS1, OIP5, NUSAP1, NDUFAF1, ITPKA, RPAP1, LOC105370791, MGA, MAPKBP1, JMJD7-PLA2G4B, JMJD7, AC020659.2, LOC105370792, ZNF106, SNAP23, ENSG00000260282, TTBK2, PDIA3, CATSPER2P1,
SERF2, MIR1282, ENSG00000262560, FRMD5, GOLM2, ENSG00000289277, EIF3J, EIF3J-DT, SPG11, B2M, PATL2, SORD, DUOXA1, AC051619.7, AC051619.8, SLC28A2-AS1, AC051619.11, GATM, AC025580.3, AFG2B, ENSG00000259354, SLC30A4, ENSG00000179362, LOC105370802, LOC124900354,
SLC12A1, MYEF2, CTXN2, DUT, DUT-AS1, CEP152, ENSG00000259700, SHC4, EID1, DTWD1, FAM227B, SLC27A2, AP4E1, CYP19A1, AC020891.1, DMXL2, TMOD2, LYSMD2, MAPK6, MAPK6-DT, AC090970.2, GNB5, ENSG00000259577, ENSG00000231169, ARPP19,
ATOSA, RAB27A, CCPG1, PIERCE2, ENSG00000230183, RFX7, TEX9, LINC03065, TCF12, ENSG00000285253, TCF12-DT, ADAM10, ENSG00000286897, MINDY2, MINDY2-DT, SLTM, RNF111, CCNB2, MYO1E, FOXB1, ENSG00000289162, ANXA2, C2CD4A, ENSG00000289547, AC103740.2,
TPM1, ENSG00000259498, APH1B, ENSG00000259459, USP3, PCLAF, ENSG00000259316, PIF1, SPG21, CLPX, RNU5B-1, SLC24A1, INTS14, DENND4A, RAB11A, DIS3L, DIS3L-AS1, TIPIN, MAP2K1, SNORD18C, SNORD18B, ENSG00000280554, SMAD3-AS1, MAP2K5, MAP2K5-DT,
RNU6-1, CALML4, CLN6, NOX5, ENSG00000259265, EWSAT1, RPLP1, ENSG00000245750, ENSG00000259215, TLE3, AC026583.1, AC048383.1, LINC02205, UACA, THSD4, CT62, PARP6, HEXA, HEXA-AS1, ENSG00000260729, ENSG00000243007, ARIH1, ENSG00000261423, ADPGK, ADPGK-AS1,
NEO1, NPTN, PML, LOC124903523, CCDC33, ENSG00000275527, SCAMP2, FAM219B, COX5A, PPCDC, ENSG00000260483, COMMD4, AC105137.2, LOC101929408, ETFA, ISL2, AC090181.2, HMG20A, PEAK1, LINGO1, SKIC8, AC090607.5, CHRNA5, TMED3, MTHFS,
ST20-MTHFS, ENSG00000288604, ENSG00000279719, ZFAND6, ENSG00000270919, MIR5572, AC023302.1, MESD, LOC105370921, MEX3B, EFL1, SNHG21, AC105339.6, HOMER2, RAMAC, C15orf40, ENSG00000260608, ENSG00000288850, TM6SF1, BNC1, ADAMTSL3, ENSG00000259404, ENSG00000259609, ENSG00000291062, ENSG00000176700,
ENSG00000291159, NMB, ENSG00000285667, ENSG00000286505, AKAP13, MIR7706, ENSG00000259630, AC021739.5, AGBL1-AS1, MRPS11, MRPL46, AEN, ISG20, ABHD2, AC013565.3, RNU7-195P, POLG, POLG-DT, TICRR, KIF7, WDR93, PEX11A, AP3S2, ARPIN, ARPIN-AP3S2,
ZNF710, RN7SL346P, GDPGP1, CIB1, ENSG00000284626, TTLL13, ENSG00000261147, NGRN, ENSG00000275674, ZNF774, IQGAP1, BLM, CRTC3-AS1, FURIN, MAN2A2, HDDC3, PRC1-AS1, PRC1, AC106028.2, AC106028.4, ENSG00000272888, ENSG00000289200, ENSG00000288872, AC108457.1, ENSG00000258754,
MCTP2, ENSG00000289464, AC012409.4, NR2F2, NR2F2-AS1, MIR1469, ENSG00000259275, ARRDC4, LINC02251, LOC124903587, FAM169BP, ENSG00000259424, AC118658.1, LUNAR1, ENSG00000259341, LYSMD4, ENSG00000259205, LOC102723335, LINS1, ASB7, AC015712.1, GCAWKR, LRRK1, ALDH1A3-AS1, OR4F15,
POLR3K, SNRNP25, FAM234A, PGAP6, RPL23AP5, MCRIP2, WDR90, ENSG00000228201, RHOT2, JMJD8, SSTR5, SSTR5-AS1, UQCC4, TELO2, EME2, MSRB1, SNORA10, E4F1, ABCA3, ABCA17P, TEDC2, ENSG00000260874, ENSG00000279520, AMDHD2, MIR3178,
ENSG00000260565, PRSS27, ELOB, AC092117.1, SNORA3C, ZG16B, FLYWCH2, ENSG00000289222, PAQR4, BICDL2, LOC124903629, ZNF205, ZNF213, ZNF213-AS1, OR1F1, ZNF200, ZNF597, ENSG00000263212, ENSG00000288935, CORO7-PAM16, CORO7, MGRN1, SMIM22, UBN1, ALG1,
ENSG00000260350, CARHSP1, AC087190.2, DEXI, RMI2, LOC105371083, TXNDC11, ENSG00000262420, RSL1D1, ENSG00000263307, AC007601.2, ERCC4, ENSG00000262097, NTAN1, RRN3, ENSG00000260735, CEP20, ENSG00000279415, RPS15A, ARL6IP1, ENSG00000260342, SMG1, ENSG00000260352, ITPRIPL2, ENSG00000261427,
ENSG00000280265, GDE1, CCP110, LYRM1, DCUN1D3, LDAF1, DNAH3, CRYM, SMG1P3, ENSG00000291073, RRN3P1, MOSMO, AC092119.3, EEF2K, SMG1P1, RRN3P3, ENSG00000291060, USP31, UBFD1, EARS2, PLK1, TNRC6A, ZKSCAN2, ZKSCAN2-DT, NSMCE1,
NSMCE1-DT, APOBR, NUPR1, SGF29, AC020765.2, ATXN2L, AC145285.3, SH2B1, TUFM, AC133550.3, NFATC2IP, SPNS1, ENSG00000261067, ENSG00000279583, KIF22, AC009133.4, ENSG00000238045, KCTD13, ENSG00000247735, TMEM219, HIRIP3, INO80E, LOC112694756, SMG1P5, ZNF48,
DCTPP1, ZNF688, AC002310.2, ZNF785, AC093249.2, ZNF689, ENSG00000289491, ENSG00000288983, SRCAP, SRCAP-AS1, BCL7C, MIR762, AC135048.2, CTF1, ORAI3, ENSG00000261487, STX4, PRSS36, PYCARD, PYCARD-AS1, AC026471.4, TGFB1I1, ENSG00000280132, AC074050.2, CLUHP3,
KRABD5, ZNF267, SHCBP1, VPS35, ORC6, HDIP1, GPT2, DNAJA2, DNAJA2-DT, LOC105371240, CNEP1R1, NOD2, ENSG00000261047, CHD9, AC007491.1, IRX5, ENSG00000289307, AC092140.1, OGFOD1, NUDT21, AC026461.3, MT1E, MT1F, MT1X, ENSG00000259827,
HERPUD1, POLR2C, LOC388282, USB1, ZNF319, CFAP20, ENSG00000260927, CFAP263, GINS3, AC009118.2, SETD6, ENSG00000289004, CNOT1, CDH5, ENSG00000246898, TK2, CKLF, CKLF-CMTM1, DYNC1LI2-DT, PDP2, CIAO2B, CES2, CBFB, TRADD, FBXL8,
MATCAP1, ZDHHC1, AC027682.4, GFOD2, DUS2, DDX28, NFATC3, MIR6773, SLC7A6OS, PRMT7, AC099314.1, TANGO6, HAS3, NQO1, NQO1-DT, PDXDC2P-NPIPB14P, PDXDC2P, ENSG00000290709, DDX19B, ENSG00000260537, DDX19A, DDX19A-DT, FCSK, COG4, SF3B3,
IL34, ZNF19, CHST4, TAT-AS1, IST1, PKD1L3, LINC01572, ZFHX3-AS1, ZFHX3, AC116667.1, AC009120.4, RNU6-237P, GLG1, RFWD3, TMPOP2, NUDT7, WWOX, MAF, CMC2, CENPN, ENSG00000286221, GAN, ENSG00000289067, AC099524.1, ENSG00000289733,
TAF1C, MEAK7, MIR5093, GSE1, AC018695.6, CLMB, COX4I1, EMC8, ENSG00000289423, FBXO31, MAP1LC3B, SLC7A5-AS1, ENSG00000256982, ANKRD11, ANKRD11-AS2, CMPK1P2, ENSG00000197912, AC010538.1, MC1R, DRC4, LIAT1, LOC105371430, TLCD3A, LOC101927727, TIMM22,
CRK, MYO1C, INPP5K, PRPF8, AC130343.2, RPA1, SMYD4, OVCA2, AC090617.10, ENSG00000279340, TSR1, ENSG00000289388, MNT, RAP1GAP2-AS1, CTNS, SHPK, ENSG00000262304, HASPIN, ANKFY1, AC118754.2, ARRB2, VMO1, ENSG00000280254, RNF167, SLC25A11,
ENO3, SPAG7, MIR6864, MIR6865, CAMTA2, AC004771.3, ENSG00000262678, ZNF232, ZNF232-AS1, C1QBP, PIMREG, MED31, C17orf100, AC004706.1, MIR4520-1, MIR4520-2, ALOX12P2, ALOX12, AC040977.1, ENSG00000262302, TMEM95, AC026954.3, PLSCR3, FGF11, ENSG00000272884,
CHRNB1, EIF4A1, ENSG00000264772, SOX15, TP53, ENSG00000288929, ENSG00000288748, CYB5D1, NAA38, CHD3, CNTROB, TRAPPC1, HES7, ENSG00000288993, PER1, KRABD2, AC135178.4, NDEL1, GAS7, HS3ST3B1, CDRT8, ENSG00000251537, AC005324.5, TRIM16, ENSG00000179277,
NCOR1, PIGL, ENSG00000260328, COPS3, MED9, ENSG00000273948, ENSG00000274836, DRC3, TOM1L2, GID4, ATPAF2, ALKBH5, SHMT1, SACK1G, B9D1, MAPK7, ALDH3A1, DHRS7B, TMEM11, TMEM11-DT, MAP2K3, WSB1, LGALS9, AC061975.8, TMEM97,
TNFAIP1, IFT20, PIGS, BLTP2, RPL23A, TLCD1, NEK8, AC010761.4, AC010761.5, FAM222B, ERAL1, AC024267.3, FLOT2, AC024267.6, LOC101927018, ENSG00000263709, NUFIP2, TAOK1, MIR4523, AC104564.4, NSRP1, AC104984.2, hsa-mir-423, MIR423, MIR3184,
CPD, ATAD5, RPS17P3, MIR4733, RAB11FIP4, ENSG00000277511, RHOT1, ZNF207, MIR632, AC005899.8, MYO1D, MYO1D-DT, H2BN1, CCL2, CCT6B, ZNF830, LIG3, RFFL, RAD51D, ENSG00000266981, AC060766.4, ENSG00000267321, TAF15, AC015849.2, AC243829.2,
GGNBP2, LHX1-DT, AC243571.2, DDX52, LOC101929494, MLLT6, AC006449.2, CISD3, PSMB3, PIP4K2B, SPMAP1, LASP1, PLXDC1, ENSG00000265460, MED1, PSMD3, CSF3, ENSG00000265799, MIR6884, MED24, NR1D1, RARA, RARA-AS1, TOP2A, AC004231.3,
ENSG00000234477, KRT40, KRTAP4-6, ENSG00000248807, AC019349.1, MIR6510, KRT16, ENSG00000289252, KRT17, EIF1, RNA5SP442, P3H4, FKBP10, NT5C3B, NKIRAS2, DNAJC7, STAT5A, STAT5B, STAT3, ATP6V0A1, PSMC3IP, AC067852.5, PLEKHH3, AC100793.2, AARSD1,
IFI35, ENSG00000267595, NBR1, ENSG00000267002, ENSG00000267340, LSM12, HROB, UBTF, AC003102.1, ENSG00000288877, CCDC43, ENSG00000279879, DBF4B, GJC1, HEXIM2-AS2, ENSG00000233483, ENSG00000267278, MAP3K14, ENSG00000267446, ENSG00000291175, CDC27, ENSG00000263293, TBKBP1, SCRN2, NFE2L1,
SNX11, ENSG00000239552, HOXB6, HOXB7, HOXB8, HOXB9, PRAC2, MIR3185, ENSG00000273750, ENSG00000277542, ATP5MC1, PHB1, SPOP, SLC35B1, AC015795.1, FAM117A, KAT7, ITGA3, MRPL27, EME1, ACSF2, ABCC3, ANKRD40, AC005920.1, AC005920.3,
SPAG9, NME1-NME2, NME1, TOM1L1, DGKE, C17orf67, TRIM25, AC015912.3, AC004584.3, AC003950.1, VEZF1, ENSG00000280233, MKS1, LOC105371841, SEPTIN4-AS1, LOC124904154, RNU1-108P, RAD51C, TEX14, IGBP1C, PRR11, SKA2, VMP1, PTRH2, RNFT1,
RNFT1-DT, HEATR6, ENSG00000267416, LOC100996660, AC025048.7, AC025048.1, USP32, BCAS3, BRIP1, INTS2, AC005972.3, CYB561, DCAF7, ENSG00000288894, MAP3K3, CCDC47, DDX42, TCAM1P, ERN1, ENSG00000289957, SNORD104, SNHG25, SNORA50C, ENSG00000281311, TEX2,
DDX5, AMZ2P1, ENSG00000289587, AC006947.1, PITPNC1, ENSG00000237854, LOC124904048, ENSG00000291214, SLC16A6, ARSG, PRKAR1A, ABCA6, ABCA5, ENSG00000289371, COG1, VCF1, MTNAP1, CDC42EP4, CD300A, FDXR, CDR2L, ATP5PD, KCTD2, JPT1, MRPS7,
GGA3, MIF4GD, MIF4GD-DT, TMEM94, CASKIN2, TSEN54, ERLN, AC087749.2, ITGB4, GALK1, WBP2, AC087289.5, CYGB, AC015802.5, SNHG16, AC015802.4, SNORD1B, SNORD1A, JMJD6, METTL23, AC111170.1, TNRC6C, TMC6, ENSG00000267737, C1QTNF1-AS1,
AC100791.2, TBC1D16, SLC26A11, SGSH, AC120024.1, RPTOR, ENSG00000289764, LOC124904076, TMEM105, BAHCC1, NPLOC4, TSPAN10, AC139530.1, ENSG00000262660, MRPL12, P4HB, AC145207.2, AC145207.6, PCYT2, SIRT7, MAFG, ASPSCR1, RAC3, AC129510.1, AC129510.2,
QTGAL, ENSG00000288807, YES1, AP000894.4, LOC105371956, NDC80, METTL4, GAPLINC, ENSG00000177337, AP002478.2, MTCL1, GACAT2, RALBP1, PPP4R1, ENSG00000263627, VAPA, AC006238.1, LOC101927410, AP001109.1, IMPA2, SEH1L, ENSG00000267656, ZNF519, RNU6-316P, ABHD3,
RBBP8, AC011731.1, SLC35D4, TTC39C, TTC39C-AS1, CABYR, OSBPL1A, AC018697.1, TAF4B, AC007996.1, RNF125, ENSG00000263917, DTNA-AS1, MAPRE2, ZNF397, ZSCAN30, ZNF271P, AC011815.1, ZNF396, GALNT1, FHOD3, TPGS2, KIAA1328, ENSG00000280365, ATP5F1A,
HAUS1, ENSG00000267764, RPL17-C18orf32, RPL17, SNORD58B, ACAA2, SCARNA17, ENSG00000267322, MYO5B, SKA1, MRO, ME2, ELAC1, ENSG00000267699, SMAD4, ENSG00000289868, MEX3C, TCF4, LOC105372126, LINC01416, AC006305.1, NEDD4L, LOC105372143, MALT1, MALT1-AS1,
ENSG00000266946, PMAIP1, RELCH, PIGN, ZCCHC2, BCL2, KDSR, KDSR-DT, SERPINB5, SERPINB13, ENSG00000289724, HMSD, AC090358.1, TMX3, RTTN, LOC105372180, LINC01910, TIMM21, FBXO15, ZNF407, ZNF407-AS1, PTGR3, TSHZ1, ENSG00000275827, ZNF516,
ZNF516-DT, ATP9B, NFATC1, AC021594.2, TXNL4A, RBFA, AC090360.1, MIER2, TPGS1, ENSG00000266933, BSG, ENSG00000267751, ENSG00000267530, LOC101928450, ENSG00000279753, MIDN, CIRBP-AS1, C19orf25, ATP8B3, AC012615.5, CSNK1G2, AP3D1, PLEKHJ1, SF3A2, MIR6789,
LMNB2, GADD45B, ZNF57, GNA15-DT, CACTIN, TJP3, APBA3, CHAF1A, HDGFL2, AC011498.1, FEM1A, AC005523.1, SAFB2, SAFB, RPL36, HSD11B1L, MICOS13, DUS3L, FUT6, NDUFA11, VMAC, ENSG00000267314, ENSG00000267740, RANBP3, RANBP3-DT,
ENSG00000267299, CLPP, AC011491.3, KHSRP, SH2D3A, XAB2, PET100, ENSG00000268400, SNAPC2, CD320, NFILZ, ZNF558, MBD3L1, AC008734.2, ENSG00000267332, ZNF121, ZNF562, AC008759.3, PIN1, PIN1-DT, PPAN, PPAN-P2RY11, EIF3G, DNMT1, ICAM1,
S1PR5, AP1M2, TMED1, C19orf38, SMARCA4, LDLR, SWSAP1, AC024575.1, ECSIT, ELOF1, ZNF627, ZNF441, ZNF433-AS1, ENSG00000286098, ENSG00000257355, ZNF878, ZNF20, ZNF136, ZNF44, ZNF563, ZNF442, ZNF443, ENSG00000268870, ENSG00000230310, ENSG00000269693,
MAN2B1, WDR83, TRIR, GET3, DNASE2, AC020934.2, SYCE2, FARSA, CALR, RAD23A, NFIX, STX10, AC011446.3, ENSG00000267598, MRI1, ZSWIM4, ENSG00000267582, MIR27A, MIR23A, MIR24-2, IL27RA, AC022098.2, MIR1199, PRKACA, LOC124904642,
AC011509.3, ADGRE5, DDX39A, PKN1, GIPC1, DNAJB1, TECR, MIR639, SYDE1, HACL2, AKAP8, UCA1, CLEC4OP, CYP4F11, TPM4, RAB8A, ENSG00000289333, C19orf44, CALR3, MED26, ENSG00000141979, NWD1, ENSG00000269095, BABAM1, ENSG00000269307,
AC010463.3, MRPL34, DDA1, MVB12A, AC010319.3, PGLS, PGLS-DT, COLGALT1, RPL18A, CCDC124, IFI30, IQCN, MIR3188, LSM4, GDF15, MIR3189, FKBP8, REX1BD, TMEM161A, ENSG00000064489, RFXANK, ENSG00000213999, BORCS8, NR2C2AP, GMIP,
ZNF14, ZNF93, ZNF682, ZNF90, ZNF486, ZNF626, ENSG00000269110, ZNF85, ZNF430, ZNF431, ZNF708, ZNF738, ZNF493, ZNF429, ZNF100, ZNF43, ZNF492, ZNF724, AC092329.4, ZNF91, ZNF675, ZNF681, ZNF726, ZNF254, AC092279.1,
LINC00662, LINC02987, POP4, PLEKHF1, TSHZ3, ENSG00000267662, ZNF507, PDCD5, ANKRD27, RGS9BP, GPI, UBA2, LOC124904695, ZNF181, AC020910.5, MIR6887, FXYD5, LINC01531, FFAR2, DMKN, RBM42, KMT2B, IGFLR1, ALKBH6, ENSG00000248101,
LOC101927572, ENSG00000280023, TBCB, POLR2I, ZNF146, ZNF565, LINC00665, ZNF566, ZNF566-AS1, ZNF850, ZNF850-DT, ZNF790-AS1, ZNF829, ZNF568, ZNF420, AC010632.1, ZNF793, ZNF793-AS1, ZFP30, ZNF573, ENSG00000267422, SIPA1L3, WDR87, C19orf33, MAP4K1,
EIF3K, CAPN12, ECH1, ENSG00000269172, NCCRP1, ENSG00000288919, ZFP36, ENSG00000275395, PSMC4, ZNF780B, AKT2, SERTAD1, AC010271.2, CYP2B7P, AXL, HNRNPUL1, TGFB1, B9D2, TMEM91, B3GNT8, PCAT19, AC243960.3, ENSG00000289298, ZNF574, ENSG00000289115,
DEDD2, ZNF526, ERF, ENSG00000268643, PAFAH1B3, PRR19, ZNF575, XRCC1, PINLYP, L34079.3, ZNF576, IRGQ, SRRM5, SMG9, LYPD5, ZNF283, ZNF45, ZNF221, ZNF155, ZNF230, ZNF230-DT, ZNF222, ENSG00000267022, ENSG00000267144, ZNF224,
ZNF234, ENSG00000289428, ZNF227, ZNF235, PVR, BCL3, TOMM40, ENSG00000267282, ZNF296, PPP1R37, ENSG00000267348, PPP1R13L, POLR1G, FOSB, ENSG00000267395, CCDC8, AC008622.2, ARHGAP35, CCDC9, AC008532.1, DHX34, ENSG00000288827, NAPA, AC011466.1, ZNF114,
ENSG00000268186, SYNGR4, TMEM143, KDELR1, CYTH2, LOC105372430, LMTK3, DBP, SEC1P, RASIP1, BCAT2, PPP1R15A, NUCB1, ENSG00000269706, NTF4, AC008687.3, ENSG00000283663, SNRNP70, ENSG00000268157, TEAD2, DKKL1, PRRG2, NOSIP, PRR12, PRMT1,
FUZ, PNKP, IL4I1, ATF5, NUP62, AC008655.2, POLD1, GARIN5A, EMC10, KLK10, ETFB, ENSG00000268889, ZNF613, ZNF350, ZNF614, ZNF432, AC011468.5, LOC122539214, ZNF600, ZNF888, ENSG00000269646, ZNF702P, ZNF347, ZNF665, ZNF677,
ZNF813, NDUFA3, OSCAR, LENG1, MBOAT7, TSEN34, RPS9, AC245052.1, ENSG00000267265, RDH13, DNAAF3-AS1, PPP6R1, HSPBP1, UBE2S, ISOC2, SSC5D, ZSCAN5A, ZSCAN5A-AS1, ZNF582, ZNF582-DT, ZNF805, ZNF543, ZNF548, ENSG00000269533, ZNF17,
ZNF772, ENSG00000268163, ENSG00000268266, ZNF549, ZNF530, ZNF134, ZNF551, ENSG00000269026, ZNF776, ZNF586, ZNF552, ZNF587, ZNF417, ENSG00000269476, ZNF606, ZNF544, ENSG00000283515, ZNF837, ZNF324B, TRIM28, RN7SL525P, FAM110C, SH3YL1, ACP1, TMEM18,
TMEM18-DT, AC144450.1, EIPR1, AC108488.1, ENSG00000289300, ENSG00000290050, AC007463.1, ENSG00000290023, RPL30P3, ITGB1BP1, CPSF3, IAH1, YWHAQ, RRM2, ROCK2, AC009486.1, TRIB2, VSNL1, MSGN1, LINC01376, MIR4757, OSR1, ENSG00000235911, WDR35, WDR35-DT,
LAPTM4A, ENSG00000223734, TP53I3, ADCY3, ENSG00000289567, ASXL2, RAB10, HADHA, ENSG00000286707, SELENOI, ADGRF3, CENPA, MAPRE3, TMEM214, AGBL5, MPV17, GTF3C2, GTF3C2-AS2, SNX17, ZNF513, MRPL33, BABAM2, RBKS, FOSL2-AS1, PPP1CB,
LOC100505774, SPDYA, AC097724.1, TRMT61B, LCLAT1, GALNT14, XDH, DPY30, ENSG00000288937, SPAST, TTC27, LTBP1, EIF2AK2, SULT6B1, CEBPZOS, CYP1B1, CYP1B1-AS1, ENSG00000235586, HNRNPLL, DHX57, MORN2, MAP4K3, MAP4K3-DT, SLC8A1, LOC101929667,
LINC01913, EML4, EML4-AS1, MTA3, ZFP36L2, LINC01126, AC010883.1, DYNC2LI1, LRPPRC, ENSG00000288707, LOC124907760, AC009236.1, SRBD1, SOCS5, ENSG00000222005, CALM2, ENSG00000273269, AC073283.2, LOC105369165, CHAC2, ERLEC1, ENSG00000115239, PSME4, CIMIP6, AC092839.2,
SPTBN1, EML6, ENSG00000289606, PRORSD1P, CFAP36, PNPT1, PPIAP63, VRK2, AC068193.1, REL, REL-DT, PUS10, PEX13, SANBR, ENSG00000212978, DEMA1, XPO1, LOC107985767, ENSG00000289855, CCT4, EHBP1, LINC00309, ENSG00000289176, ENSG00000226756, SERTAD2,
SLC1A4, ETAA1, LINC01829, LINC01812, PPP3R1-AS1, CNRIP1, APLF, FBXO48, BMP10, ANTXR1, GFPT1, NFU1, MXD1, LINC01816, TIA1, SNRPG, TIMCC, AC022201.2, TGFA, LOC105374796, TEX261, ENSG00000258881, OR7E91P, NAGK, AC007881.3,
MCEE, MPHOSPH10, AC012366.1, SFXN5, PRADC1, DUSP11, DGUOK-AS1, AC073046.1, ENSG00000257800, MOB1A, WDR54, ENSG00000159239, C2orf81, RTKN, TTC31, CCDC142, LBX2, DQX1, DOK1, SEMA4F, LINC01291, EVA1A, MRPL19, SUCLG1, ENSG00000289076,
DNAH6, ENSG00000186854, TGOLN2, ENSG00000290110, RETSAT, ELMOD3, CAPG, SH2D6, VAMP8, RNF181, ENSG00000288858, USP39, C2orf68, ST3GAL5, ENSG00000232504, IMMT, AC009309.1, MRPL35, CYTOR, KRCC1, EIF2AK3, EIF2AK3-DT, RPIA, ANKRD36BP2, ENSG00000283270,
ANKRD33BP1, LINC03052, ENSG00000291126, AC021188.1, LOC105373496, ARID5A, KANSL3, ANKRD36, ACTR1B, UNC50, COA5, TSGA10, LIPT1, ENSG00000273155, PDCL3, LOC105373508, NPAS2, ENSG00000289077, TBC1D8, TBC1D8-AS1, CNOT11, MAP4K4, IL1R1, IL33R, ENSG00000235319,
TSLIG2, ENSG00000272994, FHL2, NCK2, ENSG00000235522, LIMS1, GCC2-AS1, LIMS1-AS1, RANBP2, AC011753.2, MTLN, MIR4435-2HG, ANAPC1, RN7SL297P, FBLN7, ENSG00000278962, TTL, ENSG00000231747, SLC20A1, ENSG00000237753, LOC124907871, IL1B, PAX8, ACTR3, ACTR3-AS1,
LOC102723413, INSIG2, PTPN4, TSN, AC012508.1, AC012508.2, AC110926.2, ERCC3, AC068282.1, AC068282.2, MIR4783, IWS1, PLEKHB2, LINC03124, AC097532.2, AC097532.3, MGAT5, R3HDM1, ZRANB3, MCM6, DARS1, DARS1-AS1, HNMT, LRP1B, ZEB2,
ENSG00000273537, ENSG00000277444, ENSG00000232606, TEX41, ENSG00000232238, MMADHC, MMADHC-DT, LINC01931, RND3, AC104777.1, RBM43, ARL5A, ARL6IP6, PRPF40A, NR4A2, GALNT5, BAZ2B-AS1, LY75, LY75-CD302, PLA2R1, LINC01806, AC008063.2, IFIH1, GCA, AC019197.1,
SCN2A, GALNT3, AC009495.3, TTC21B, RN7SL813P, CERS6, SPC25, PPIG, LOC124900531, SSB, ERICH2, ENSG00000234350, DCAF17, METTL8, SLC25A12, HAT1, DLX1, ENSG00000288958, DLX2, DLX2-DT, AC078883.2, LOC100289479, OLA1, WIPF1, ATF2,
MIR933, AC096649.1, LNPK, HOXD11, MTX2, LINC01117, NRAL, AC074286.1, HNRNPA3, AC079305.3, MIR4444-1, IFT70A, OSBPL6, PRKRA, FKBP7, ENSG00000237298, SESTD1, CWC22, UBE2E3, ENSG00000236153, ITPRID2, DNAJC10, DUSP19, NUP35, WDR75,
ENSG00000288866, OSGEPL1, OSGEPL1-AS1, MFSD6, NAB1, STAT1, NABP1, ENSG00000288900, CAVIN2, ENSG00000233766, CCDC150, ENSG00000282836, SF3B1, HSPE1, HSPE1-MOB4, SATB2, C2orf69, LOC101927687, SPATS2L, SGO2, AOX1, RNU1-133P, CLK1, CASP10, STRADB,
TRAK2, FZD7, AC069148.1, ENSG00000289026, NOP58, SNORD70, NBEAL1, ABI2, PARD3B, NRP2, ENSG00000227946, CMKLR2, AC007879.2, ENSG00000229647, METTL21A, CCNYL1, FZD5, PLEKHM3, RPSAP27, IDH1, PIKFYVE, LANCL1, BARD1, ABCA12, ATIC,
AC122136.1, MREG, MARCHF4, ENSG00000233143, CXCR2, CXCR1, CTDSP1, AC021016.3, USP37, CNOT9, BCS1L, ZNF142, TTLL4, LOC124906119, RETREG2, TUBA4A, MIR153-1, GMPPA, AC053503.5, CHPF, TMEM198, AC009955.2, LOC105373888, ENSG00000231802, TMEM256P2,
ENSG00000233868, CT75, ACSL3, SERPINE2, CUL3, DOCK10, SCYGR10, SCYGR6, DAW1, ENSG00000183514, LINC01807, SLC16A14, CAB39, ENSG00000230385, ARMC9, ENSG00000277986, COPS7B, PDE6D, DIS3L2, UGT1A6, SPP2, SH3BP4, COPS8, COPS8-DT, MIR6811,
LRRFIP1, SCLY, ERFE, PER2, ASB1, AC016999.1, HDAC4-AS1, AC093585.1, PPP1R7, PASK, ENSG00000233806, LINC03100, ENSG00000291147, C20orf96, ZCCHC3, SOX12, NRSN2-AS1, NRSN2, TBC1D20, SDCBP2, SDCBP2-AS1, FKBP1A, ENSG00000274322, MIR6869, LOC100289473,
PDYN-AS1, ZNF343, ENSG00000256566, NOP56, MIR1292, PCED1A, VPS16, LZTS3, DDRGK1, ENSG00000288577, ATRN, ADISSP, CDC25B, LINC01730, MAVS, PANK2, ENSG00000229539, RPL21P2, LINC01433, PRNP, RPS4XP2, AL133396.2, AL121890.5, TMEM230, PCNA,
LRRN4, ENSG00000224711, TMX4, ENSG00000229766, AL050403.2, AL158042.1, RPS11P1, LINC00687, BTBD3, SPTLC3, TASP1, ESF1, NDUFAF5, AL121582.1, AL049794.2, BFSP1, DSTN, RRBP1, KAT14, ZNF133, ENSG00000237259, AL121761.1, NAA20, AL121759.1, XRN2,
AL117332.1, ENSG00000279164, LINC01431, GZF1, CST9LP2, APMAP, AL035661.2, ACSS1, ENTPD6, PYGB, ABHD12, GINS1, ENSG00000236542, MCTS2, MIR3193, TTLL9, PDRG1, ASXL1, ENSG00000286311, MAPRE1, CDK5RAP1, ENSG00000288878, C20orf144, ACTL10, E2F1,
CHMP4B, ZNF341-AS1, ENSG00000228958, EIF2S2, ITCH, ENSG00000289720, MAP1LC3A, TP53INP2, GGT7, MYH7B, GSS, EDEM2, MMP24OS, ERGIC3, CNBD2, AL035420.1, NORAD, AL035420.3, EPB41L1, DLGAP4, NDRG3, DSN1, SAMHD1, RBL1, AL136172.1,
MROH8, RPN2, MANBAL, TTI1, RPRD1B, AL391095.3, ENSG00000235408, SNHG11, ARHGAP40, SACK1D, DHX35, ENSG00000261431, TOP1, L3MBTL1, IFT52, Z98752.4, JPH2, HNF4A, R3HDML-AS1, TTPAL, SERINC3, LINC01260, PABPC1L, ENSG00000283142, LOC101929863,
WFDC2, WFDC6, ENSG00000291238, UBE2C, ZSWIM1, CTSA, NEURL2, AL008726.1, PLTP, PCIF1, AL162458.1, ZNF335, NCOA5, ZNF334, TP53RK, ENSG00000271784, EYA2, ZMYND8, ENSG00000289848, ENSG00000289895, RNU6-563P, SULF2, ENSG00000234967, CSE1L, CSE1L-DT,
RNU6-919P, SNAI1, UBE2V1, LINC01270, LINC01271, RN7SL672P, RIPOR3-AS1, PARD6B, NFATC2, ZFP64, AL031674.1, ZNF217, ENSG00000287886, ENSG00000236352, BCAS1, MIMS2, RAE1, ENSG00000124097, PMEPA1, NKILA, RAB22A, APCDD1L, APCDD1L-DT, STX16, STX16-NPEPL1
